Pathway: pantoprazole pharmacokinetics pathway
Species: Homo sapiens
Database: Rat Genome Database Pathway Ontology annotations
Description: The pathway of processing - absorption, distribution, metabolism or elimination - of pantoprazole, a compound in the class of proton pump inhibitors. Genetic variations can result in changes in the availability of the drug.
Identifier: PW:0001889
Parent terms: is a pantoprazole drug pathway
Evidence codes: EXP inferred from experiment

Genes annotated directly (2):
- ATP4A (ATPase H+/K+ transporting subunit alpha): EXP from SMPDB
- ATP4B (ATPase H+/K+ transporting subunit beta): EXP from SMPDB
